# Intraepithelial lymphocyte cell, Epithelium

Organism: Mus musculus
Source: CellMarker 2.0
Tissue: Epithelium
Condition: normal

Marker genes (1):
- Ptprc (protein tyrosine phosphatase receptor type C): reported as Cd45; experiment (PMID 31195149)

Papers: Single-Cell Analysis Reveals Regional Reprogramming During Adaptation to Massive Small Bowel Resection in Mice. Cellular and molecular gastroenterology and hepatology 2019 (PMID 31195149)
